# Human immunodeficiency virus 1 Pr55(Gag) (gene: gag)

Organism: Homo sapiens
Source: Enrichr library Virus-Host PPI P-HIPSTer 2020
Set type: human proteins that interact, or are predicted to interact, with a virus or viral protein
Resource: http://phipster.org/

Genes (91):
- APP (amyloid beta precursor protein)
- ARFIP2 (ARF interacting protein 2)
- ARHGEF4 (Rho guanine nucleotide exchange factor 4)
- ATM (ATM serine/threonine kinase)
- B2M (beta-2-microglobulin)
- BAG3 (BAG cochaperone 3)
- BRCA1 (BRCA1 DNA repair associated)
- CD101 (CD101 molecule)
- CD244 (CD244 molecule)
- CD4 (CD4 molecule)
- CD7 (CD7 molecule)
- CD8A (CD8 subunit alpha)
- CD8B (CD8 subunit beta)
- CHRFAM7A (CHRNA7 (exons 5-10) and FAM7A (exons A-E) fusion)
- CPSF6 (cleavage and polyadenylation specific factor 6)
- CSNK2A1 (casein kinase 2 alpha 1)
- CTNNB1 (catenin beta 1)
- EP300 (EP300 lysine acetyltransferase)
- ERVK-10 (endogenous retrovirus group K member 10)
- ERVK-19 (endogenous retrovirus group K member 19, envelope)
- ERVK-21 (endogenous retrovirus group K member 21, envelope)
- ERVK-24 (endogenous retrovirus group K member 24)
- ERVK-6 (endogenous retrovirus group K member 6, envelope)
- ERVK-7 (endogenous retrovirus group K member 7)
- ERVK-8 (endogenous retrovirus group K member 8, envelope)
- ERVK-9 (endogenous retrovirus group K member 9)
- ESR1 (estrogen receptor 1)
- FER (FER tyrosine kinase)
- FN1 (fibronectin 1)
- GRB2 (growth factor receptor bound protein 2)
- GRK2 (G protein-coupled receptor kinase 2)
- HAPLN2 (hyaluronan and proteoglycan link protein 2)
- HDAC1 (histone deacetylase 1)
- HERVK_113
- HLA-DRA (major histocompatibility complex, class II, DR alpha)
- HLA-E (major histocompatibility complex, class I, E)
- HSPA4 (heat shock protein family A (Hsp70) member 4)
- HSPA8 (heat shock protein family A (Hsp70) member 8)
- IGSF3 (immunoglobulin superfamily member 3)
- IGSF8 (immunoglobulin superfamily member 8)
- ITGA4 (integrin subunit alpha 4)
- MAG (myelin associated glycoprotein)
- MPZL3 (myelin protein zero like 3)
- MXRA8 (matrix remodeling associated 8)
- NKTR (natural killer cell triggering receptor)
- NPM1 (nucleophosmin 1)
- NUP153 (nucleoporin 153)
- PDCD6IP (programmed cell death 6 interacting protein)
- PILRB (paired immunoglobin like type 2 receptor beta)
- PLS3 (plastin 3)
- PPIA (peptidylprolyl isomerase A)
- PPIAL4A (peptidylprolyl isomerase A like 4A)
- PPIAL4D (peptidylprolyl isomerase A like 4D)
- PPIB (peptidylprolyl isomerase B)
- PPIC (peptidylprolyl isomerase C)
- PPID (peptidylprolyl isomerase D)
- PPIE (peptidylprolyl isomerase E)
- PPIF (peptidylprolyl isomerase F)
- PPIG (peptidylprolyl isomerase G)
- PPIH (peptidylprolyl isomerase H)
- PPIL6 (peptidylprolyl isomerase like 6)
- PSMD1 (proteasome 26S subunit, non-ATPase 1)
- Q6P2N6
- RAD23B (RAD23 nucleotide excision repair protein B)
- RANBP2 (RAN binding protein 2)
- SCN2B (sodium voltage-gated channel beta subunit 2)
- SCN3B (sodium voltage-gated channel beta subunit 3)
- SFN (stratifin)
- SIRPB2 (signal regulatory protein beta 2)
- SRC (SRC proto-oncogene, non-receptor tyrosine kinase)
- STAT1 (signal transducer and activator of transcription 1)
- STAT3 (signal transducer and activator of transcription 3)
- SUMO1 (small ubiquitin like modifier 1)
- SYNCRIP (synaptotagmin binding cytoplasmic RNA interacting protein)
- TRBC2 (T cell receptor beta constant 2)
- TRBV12-3 (T cell receptor beta variable 12-3)
- TRGV3 (T cell receptor gamma variable 3)
- TSG101 (tumor susceptibility 101)
- UBC (ubiquitin C)
- VARS1 (valyl-tRNA synthetase 1)
- VCAM1 (vascular cell adhesion molecule 1)
- VCP (valosin containing protein)
- VPREB3 (V-set pre-B cell surrogate light chain 3)
- VSTM2B (V-set and transmembrane domain containing 2B)
- VSTM4 (V-set and transmembrane domain containing 4)
- YWHAB (tyrosine 3-monooxygenase/tryptophan 5-monooxygenase activation protein beta)
- YWHAE (tyrosine 3-monooxygenase/tryptophan 5-monooxygenase activation protein epsilon)
- YWHAG (tyrosine 3-monooxygenase/tryptophan 5-monooxygenase activation protein gamma)
- YWHAH (tyrosine 3-monooxygenase/tryptophan 5-monooxygenase activation protein eta)
- YWHAQ (tyrosine 3-monooxygenase/tryptophan 5-monooxygenase activation protein theta)
- YWHAZ (tyrosine 3-monooxygenase/tryptophan 5-monooxygenase activation protein zeta)
